Organism: Saccharomyces cerevisiae S288C
Source: Saccharomyces Genome Database phenotype annotations

Genes whose perturbation gives this phenotype (3):
- SLG1 (Slg1p): null, classical genetics PMID:20385774
- BCK1 (mitogen-activated protein kinase kinase kinase BCK1): null, classical genetics PMID:20385774
- WSC3 (Wsc3p): null, classical genetics PMID:20385774

Phenotype: pexophagy: delayed
A form of autophagy selective for peroxisomes that occurs in response to starvation, damage or as a homeostatic mechanism to regulate the levels of this organelle. Pexophagy can be further subdivided into micropexophagy, the engulfment of a cluster of peroxisomes at the vacuole surface and macropexophagy, the sequestration of individual peroxisomes by a double-membrane vesicle, followed by fusion with the vacuole.
